hsa-miR-4691-3p
Homo sapiens, Harmonizome dataset TargetScan Predicted Nonconserved microRNA Targets

Link: http://www.targetscan.org/cgi-bin/targetscan/vert_70/targetscan.cgi?mirg=hsa-miR-4691-3p
Set type: microRNA
Association: target gene-microRNA associations predicted using nonconserved miRNA seed sequences
Measurement: association by computational motif search

Genes (539):
SMIM21, ZNF705D, HMGCLL1, TRIM16L, PDGFC, NFKBIB, GRIK2, STING1, NKIRAS1, IL2RG, RFX6, ATMIN, SRSF8, HNF4A, RBM43, KLF1, KIF21A, TMEM64, CCNQ, FCER2, UBQLNL, PLOD2, TOX3, POP1, MSANTD3,
CCDC34, URM1, C1orf226, WFS1, TRIM16, GOSR2, HSD3B2, TMEM163, LRRC57, NUDT10, HS2ST1, BTN2A1, ZNF705A, AGO4, CHRNA4, EDN3, CIRBP, DNAJC3, RAD9B, CHRNB4, THUMPD2, MBD1, CTNND2, USP39, CNTRL,
GPER1, TRIT1, KDELR3, BCL2, CST9L, CBY1, ABCA1, FCGBP, RSAD2, MED27, HLA-DPA1, PRR23C, H2BC21, PTGES, IL1RAP, PRICKLE2, ACTN3, STAR, FOXN3, F2RL2, DEFB4B, CD207, HDAC9, HDAC8, CST9,
POMT1, ATP2B3, LUC7L, SLC2A11, HEMK1, DEFB4A, SIX4, STON1, CANT1, SNRNP25, ZNF76, ZMYM3, C11orf52, SLC35A2, DDX46, DGAT2L6, DDA1, WDCP, TPRX1, IRAK2, CD274, LRRC74A, PLEKHG4, PCDH12, RASL11B,
PIKFYVE, DYNC1LI2, TMEM18, MYT1L, SLC14A1, TMEM174, TRPC5OS, FGF14, CMPK1, SLC25A43, MAPK10, AKAP11, LCE1A, H2AJ, GALNT9, SGO2, LRRC59, SEPTIN6, WHR1, SREK1, GATA6, MRPS2, ZG16B, ORC1, FERMT3,
ZNF251, USB1, ACTL8, HNRNPK, EPS8L2, CDC42EP2, TMEM130, BEST1, SFMBT2, SPECC1, SNX22, USP51, FAM53C, GASK1B, TIMM50, HIPK1, ANO1, KANSL3, HK2, BHLHE41, ARTN, DNAAF3, UBA52, FBXO41, SBK1,
SLC22A11, MELTF, PDS5B, TEX35, CD59, FAM171A1, VIPR1, ERMN, SYT4, SLCO2A1, CACNA1B, PALD1, DNTTIP1, FAM234B, TMEM108, PMEPA1, SPG7, DUXA, PPP3CC, ABHD16A, CCDC134, CFAP418, DGAT2, NUTM2G, NUDCD3,
CFAP74, BTBD1, HHLA1, RAB31, SMCO2, ZNF561, ZNF773, DHX37, COL23A1, VAV2, AKR7L, PGAP6, LRRC27, HYOU1, PIGN, PDGFA, MIGA2, AGA, CSNK1E, DCANP1, BBS7, HHIPL1, KCNIP3, DPY19L1, TNIP3,
MAMLD1, AIRIM, ZBTB7A, NUTM2F, PISD, CLDN14, ENSA, TNFRSF19, EHD2, PRPF4, SLC25A40, MYDGF, LINGO1, TAPBP, BLOC1S2, TTL, SS18, DNAJC25-GNG10, CAAP1, GNG10, UCN2, CEP170B, TCF7L1, CCT4, ATG4A,
ZNF324, MESD, CSGALNACT1, PLXNB2, ARRDC3, POMT2, SOX8, NOXRED1, ANXA8L1, GPR15LG, STAC, TMEM229B, TFDP2, CCR6, ANXA8, TRIP12, SLC35D4, SMG8, ISOC2, TCEANC, MAGEE1, NUTM2A, BATF2, CLMB, CTU1,
MEX3A, GOLGA3, RBMXL1, THOP1, MAG, CD164, SDF2, SLC20A2, CCND3, MRPS33, TRIM40, CSNK1A1L, BET1L, SYT13, SKA1, ZCRB1, KCTD11, MYLK3, CCNJL, GET1, CLLU1, ZNF280A, OSMR, MICALL1, GPR137C,
SELENOP, KCNV2, DGKH, KLHL4, CMKLR2, TMEM132D, PLA2G2D, TBC1D4, LOXHD1, NOS1AP, CYTH4, FXN, USH2A, BCAP29, NAIF1, IPCEF1, EXPH5, BTBD7, TMED7-TICAM2, TPGS2, GAN, BTBD9, EML6, OPCML, LRTOMT,
C8orf33, TMEM120B, B3GNT3, NFYB, BCR, LINC03042, PTDSS2, HMBOX1, ZNF853, DLX6, CCDC90B, STK24, USP12, LAX1, SACM1L, PSMA8, MSL3, NPEPL1, CIT, FAM111A, DTNA, ZDHHC21, IFT22, WIPI1, TM6SF1,
SMURF1, C1orf216, TICAM2, LRP12, SPATA2L, ERRFI1, ADAMTS15, EXOG, IQCJ, TMPRSS11D, TMOD1, PPP3R2, PPFIA1, LAMP2, SERF2, DYDC2, EEIG1, ZHX2, FCRL3, INF2, NEUROD1, CLIC2, ZNF84, HIBCH, KLK6,
VAMP1, MAP3K7, MRM2, SLC35C1, PARN, SLC27A3, PML, LAMB4, PYGB, PLEKHH2, TMEM181, GPT2, FGD3, TMEM167B, MCMDC2, ZNF547, CNTLN, RHEB, GPR107, CHURC1-FNTB, PRR15, TMEM161B, APOL6, ETS2, SELENOS,
FNTB, ZNF471, LOC100130451, PKD2, CACNG6, SNX16, PLCE1, GALM, BCL6B, NARS1, RGS7BP, C18orf32, MYORG, RWDD2A, PSMD10, SPINDOC, LINC02693, SUDS3, PTGFR, EMC10, STAT1, GAGE1, UFD1, STEEP1, TAP2,
NOM1, RPL17-C18orf32, SLC25A1, SRGAP2, KLHL28, PTGS1, STAT5B, KDSR, ENO2, ASCC3, LIN7C, TMEFF2, PCGF3, SLC6A15, KAZN, ARL13B, C4orf33, NASP, CEP131, RHOT2, PRPSAP1, TAB2, MSX1, JPT2, FTH1,
UBE2D3, ACER3, NFASC, PILRB, ICA1, UAP1L1, C12orf43, ZBTB4, NDUFA5, PNMA5, LIMK2, CYBC1, B3GNT9, AIG1, SULT4A1, DHX38, ZSCAN26, LINC02694, ZNF664-RFLNA, FAM133A, EVI5, DNAJC11, ETV5, ENTPD3, LOC100506688,
RFLNA, RNF213, HKDC1, MED21, PCDH11X, DNAJC16, CCDC9B, MTUS1, P4HA2, NF2, ABCF3, CNTNAP3B, KY, NAGK, PDLIM4, SLC25A38, FBLN1, FAT2, TSPYL4, SPIDR, IFIT1B, HLA-DOA, LRRC14, UNKL, KIF16B,
FOXR2, CHLSN, RBP7, FARP1, PFAS, ZDHHC14, VPS37B, TET2, TMEM215, LRRC8C, INO80D, FBXO36, HDAC5, GPR161, DAAM2, EIF2S2, DHODH, CNKSR3, MED23, CCDC14, FBXO34, HAUS5, GCHFR, TSEN2, C20orf202,
GNS, SELENOT, CT62, MAD2L1BP, KCNJ14, ADGRF5, RPP14, SNX20, CNTNAP3, BRI3, GARIN6, BKGD, MLEC, PCLO, ALG10, SMAD5, KCNK10, RHOB, SEMA3C, KLHL3, C1QTNF3, MAPRE2, CCR5, GPA33, PPM1F,
LAPTM5, TOR1AIP2, TUT7, CXCL1, PPT2, B3GALT1, PPP4R4, ZNF581, ASB16-AS1, NDRG1, NOLC1, HCN2, METAP1, TSPEAR
